rgs2
Homo sapiens, Harmonizome dataset GeneRIF Biological Term Annotations

regulator of G-protein signaling 2. Regulator of G protein signaling (RGS) family members are regulatory molecules that act as GTPase activating proteins (GAPs) for G alpha subunits of heterotrimeric G proteins. RGS proteins are able to deactivate G protein subunits of the Gi alpha, Go alpha and Gq alpha subtypes. They drive G proteins into their inactive GDP-bound forms. Regulator of G protein signaling 2 belongs to this family. The protein acts as a mediator of myeloid differentiation and may play a role in leukemogenesis. [provided by RefSeq, Aug 2009] (NCBI Entrez Gene Database, 5997)

Set type: biological term
Association: gene-biological term associations from literature-supported statements describing functions of genes
Measurement: association by literature curation

Genes (19):
GNAS HSD3B1 F2R ADRA1A RGS1 AGT RGS4 RGS2 AR MCHR1 MIR22 ADCY5 CYP4A11 HDAC4 HSF1 RGS3 HTR2A RCOR1 RGS5
